# N-acyl homoserine lactone synthase activity

Organism: Pseudomonas aeruginosa PAO1
Source: Gene Ontology annotations
Aspect: molecular function
Evidence codes: IEA electronic annotation; TAS traceable author statement

Catalysis of the reaction: a fatty acyl-[ACP] + S-adenosyl-L-methionine = an N-acyl-L-homoserine lactone + S-methyl-5'-thioadenosine + holo-[ACP] + H+.

Genes annotated directly (2):
- rhlI (acyl-homoserine-lactone synthase): enables, TAS (part of host interaction involved in quorum sensing) PMID:28715477; IEA
- lasI (acyl-homoserine-lactone synthase): enables, IEA

Identifier: GO:0061579
Parent terms: is a acyltransferase activity, transferring groups other than amino-acyl groups
